Organism: Homo sapiens
Source: miEAA, GO Annotations indirect mature

microRNAs (161):
hsa-let-7c-3p, hsa-miR-1-3p, hsa-miR-1-5p, hsa-miR-101-3p, hsa-miR-101-5p, hsa-miR-106a-5p, hsa-miR-106b-5p, hsa-miR-107, hsa-miR-10a-5p, hsa-miR-1236-3p, hsa-miR-1252-3p, hsa-miR-125a-3p, hsa-miR-125a-5p, hsa-miR-126-3p, hsa-miR-126-5p, hsa-miR-1277-5p, hsa-miR-1293, hsa-miR-133a-3p, hsa-miR-134-5p, hsa-miR-140-5p, hsa-miR-141-5p, hsa-miR-145-5p, hsa-miR-147a, hsa-miR-149-5p, hsa-miR-150-5p,
hsa-miR-154-3p, hsa-miR-154-5p, hsa-miR-155-5p, hsa-miR-15a-5p, hsa-miR-15b-5p, hsa-miR-16-1-3p, hsa-miR-16-5p, hsa-miR-17-5p, hsa-miR-181a-5p, hsa-miR-183-3p, hsa-miR-185-5p, hsa-miR-186-5p, hsa-miR-190a-3p, hsa-miR-195-5p, hsa-miR-199a-3p, hsa-miR-199a-5p, hsa-miR-200b-3p, hsa-miR-200c-3p, hsa-miR-203a-3p, hsa-miR-205-3p, hsa-miR-205-5p, hsa-miR-206, hsa-miR-20a-5p, hsa-miR-20b-5p, hsa-miR-21-5p,
hsa-miR-218-5p, hsa-miR-224-5p, hsa-miR-26a-5p, hsa-miR-26b-5p, hsa-miR-296-3p, hsa-miR-296-5p, hsa-miR-297, hsa-miR-299-3p, hsa-miR-29a-3p, hsa-miR-29b-3p, hsa-miR-29c-3p, hsa-miR-302d-3p, hsa-miR-30a-5p, hsa-miR-3126-5p, hsa-miR-3163, hsa-miR-320a-3p, hsa-miR-329-3p, hsa-miR-330-3p, hsa-miR-331-3p, hsa-miR-335-5p, hsa-miR-33a-3p, hsa-miR-34a-5p, hsa-miR-34b-3p, hsa-miR-361-5p, hsa-miR-362-3p,
hsa-miR-363-5p, hsa-miR-3646, hsa-miR-3662, hsa-miR-369-3p, hsa-miR-372-3p, hsa-miR-373-3p, hsa-miR-374a-5p, hsa-miR-374b-3p, hsa-miR-374b-5p, hsa-miR-378a-3p, hsa-miR-383-5p, hsa-miR-3924, hsa-miR-3941, hsa-miR-410-3p, hsa-miR-423-3p, hsa-miR-424-5p, hsa-miR-4263, hsa-miR-429, hsa-miR-4307, hsa-miR-4427, hsa-miR-4452, hsa-miR-4483, hsa-miR-4497, hsa-miR-451b, hsa-miR-4524a-5p,
hsa-miR-4524b-5p, hsa-miR-4635, hsa-miR-4680-3p, hsa-miR-4719, hsa-miR-4735-5p, hsa-miR-4762-3p, hsa-miR-4789-5p, hsa-miR-484, hsa-miR-486-5p, hsa-miR-487b-3p, hsa-miR-495-3p, hsa-miR-497-5p, hsa-miR-5011-5p, hsa-miR-503-5p, hsa-miR-504-5p, hsa-miR-516a-3p, hsa-miR-5187-3p, hsa-miR-5193, hsa-miR-520g-3p, hsa-miR-520h, hsa-miR-526b-5p, hsa-miR-5580-3p, hsa-miR-567, hsa-miR-568, hsa-miR-5682,
hsa-miR-5688, hsa-miR-5692a, hsa-miR-5692b, hsa-miR-5692c, hsa-miR-5694, hsa-miR-576-5p, hsa-miR-578, hsa-miR-598-5p, hsa-miR-603, hsa-miR-6083, hsa-miR-624-3p, hsa-miR-646, hsa-miR-660-3p, hsa-miR-670-5p, hsa-miR-6745, hsa-miR-6748-5p, hsa-miR-6756-5p, hsa-miR-6759-5p, hsa-miR-6766-5p, hsa-miR-6769a-5p, hsa-miR-6769b-5p, hsa-miR-6793-5p, hsa-miR-6838-5p, hsa-miR-6870-3p, hsa-miR-6871-3p,
hsa-miR-6873-5p, hsa-miR-6875-5p, hsa-miR-7-1-3p, hsa-miR-7-2-3p, hsa-miR-718, hsa-miR-8485, hsa-miR-9-5p, hsa-miR-92a-3p, hsa-miR-93-5p, hsa-miR-942-3p, hsa-miR-95-5p

microRNA set: positive regulation of protein kinase C signaling (GO:0090037)
